Organism: Homo sapiens
Source: ChEA3 tissue library, heart
Content: genes co-expressed with the factor in samples of this tissue

Co-expressed genes (299):
LIX1 MEIS1 CYB5D1 CRKL PLCH1 C1orf226 KDM6A NETO1 LGR4 GREB1L CRLS1 SRSF2 STOX1 LAMA1 BCL9 CTTNBP2 FADS1 LEF1 ARHGAP44 PPP1CC TTI1 ALX1 MACROH2A2 CCNJ GNAL
DSC2 POGK NTRK1 SDK2 HOXB1 KLHL23 LRRC4 RBBP4 TACR3 PLPPR4 DSG2 THPO RBM12 NXPH2 TMEM185A ARHGAP42 EPHB2 GDF11 CTCF GNAS NINL KDM1A CFAP263 MAP2K4 INSRR
LRP1B POLE SLC35F1 PRXL2A PAQR8 IGSF3 AAAS RELN SMC3 ZNF608 SCML2 CELF1 ZMYM3 NONO E2F5 TADA1 WDR86 STK35 MTNAP1 HNRNPDL SUDS3 SCMH1 BMPER ZSCAN21 SFPQ
RFXAP ACP3 ZNRF3 NUP153 CSE1L ZNF195 DNAAF2 AMER3 SEC61A2 CPSF6 CLCN5 KHDRBS1 PCDH7 TMEM14B TENM4 LAPTM4B EWSR1 SPOCK3 CSRP2 CDCA7 WBP11 SLAIN1 MSH6 GATA6 TTLL4
NOS1AP HEY1 MIS12 TOMM20 PRTG XRCC5 CSTF1 ZNF682 ACVR2B AMHR2 DDX11 DNMT3A AGO1 RFC5 MAGEF1 PPP4R3A YWHAE TSPYL3 FGFR3 NAA40 SP1 CDC23 SRSF7 HNRNPR SLC16A9
FBXO5 DLG3 KEL LSM14A CCT2 EEF1G PYGO2 HNRNPA1 MYOCD SNX5 CTSV PRPF8 MSH2 ANP32E SNRNP200 BTN1A1 PKP2 MKS1 ABCB11 SPATA13 RP11-175P13.3 MBTD1 CCNJL ZNF606 ALDH7A1
NR2C1 HIC2 IKZF4 UNG SLC6A16 DUSP6 MAP3K9 ZNF92 ZIK1 LRRC55 CHRNA3 MAPK1IP1L GGA2 MVB12B ATXN7L3B PATZ1 ZNF689 PIP4K2B LEPROTL1 ABI2 FAM89A FAR2P3 DNA2 LYPD6 CFC1
BPNT2 CPSF3 DCAKD CGNL1 ZSCAN9 HDHD2 HNRNPA2B1 PRIM1 ZBTB39 SAP130 PLEKHH1 ZSCAN25 BLM FUBP1 HIP1 RPA2 ARHGAP19 PRDX6 ZNF214 CCDC138 SDK1 HCN1 POLG2 MTF2 ZC4H2
JAG1 CEP72 MCM8 JAKMIP2 BRD8 ASF1A CSNK2A2 RNF38 BUD13 BTF3L4 RNF138 PIGU ZNF207 CIAO2A HEATR6 ZNF732 GRK3 IPO5P1 XPO7 NLGN3 CRB2 NFRKB HOMEZ HTATSF1 TCF20
NELL2 NUP160 ST8SIA2 ZSCAN12 SMARCA4 RFWD3 LRRTM1 CPSF7 GGT3P PLPPR5 ARID2 SYT10 ALDH3A2 CLK2 FGF10 ZNF664 USP51 ELAPOR2 INAVA CACHD1 SIMC1 THOC1 TTC28 SUGP2 RAD54L2
ABHD17B SCN11A SIN3A BMPR1A MTOR KIAA1958 EXOSC10 MGME1 CYP2T1P TRIM24 SSBP2 OLA1 SMC1A SRSF6 NSMCE3 NDC1 SPSB4 COLGALT2 GINS1 TCERG1 CHDH KDM3B RPRD2 GATA4 TGIF2
PLSCR5 SYNDIG1L ACP1 RPL6 RFC3 CAMSAP1 TRIM71 SETDB1 KCTD6 NUP188 BBS1 UBE2G1 FANCD2 TMEM88 RNPS1 LUC7L CASD1 SINHCAF USP7 HDAC6 CDC25A EFTUD2 SLC18B1 CCNT2

Transcription factor: PBX3 (PBX homeobox 3)
